Transcription factor: ZNF721 (zinc finger protein 721)
Species: Homo sapiens
Database: ChEA3 tissue library, prostate
Content: genes co-expressed with the factor in samples of this tissue

Co-expressed genes (300):
ZNF507 ZNF141 ZNF708 PHC3 TET2 ATAD2B ZNF621 GCC2 UBN2 USF3 SENP6 ZNF417 NKTR GOLGB1 USP34 INO80D SCAF11 N4BP2 ZNF808 SHPRH DCAF16 BRWD1 LATS1 ZNF587B MED28
BLTP1 GK5 RGPD6 ZKSCAN1 ZFYVE16 KRABD5 HOOK3 GOLGA4 ZNF91 MBD5 HYCC2 ZNF493 ZNF587 ZNF280D ZNF780B ZNF667 XRN1 NFAT5 TNRC6B CENPC ZNF782 SENP7 BRAF RP11-274B21.1 ELF2
REV3L ZNF551 ZNF528 WDFY3 ZNF33A LRP2BP ZNF431 ZNF586 ZNF160 ZNF841 ZBTB37 ATXN7 DPY19L3 CRYBG3 ZNF562 DNAJB14 KIAA0232 BAZ2B RBM12B ZNF790 RELCH TYW5 KANSL1L ZNF483 ZNF37A
TTC3 ZNF891 MPV17L ZNF451 AFF4 ZNF814 RANBP2 N4BP2L2 ZNF776 PIKFYVE ARID1B ZNF606 TVP23C PPP1R9A SMAD2 UTRN ZFP14 TXLNGY MKLN1 ZNF33B AFF1 KMT2C MRTFB RUFY3 RALGAPA1
ZNF559 ZNF529 LONP2 MAP3K2 ZNF197 MPDZ ZNF43 CPLANE1 ZNF268 AC092881.1 SON PIAS2 PCM1 ARID2 PLEKHA5 MAGI1 THAP6 ALMS1 MYO9A CCDC186 CCSER1 ZNF407 CCDC66 SPDYE16 SMG1
TTC14 MDM4 LONRF2 RP11-1023L17.1 INTS6 AVL9 ZNF117 ICA1L ARL17B LRRTM2 ZNF320 ANKRD36 CFAP44 COBLL1 SCAF8 RP11-33B1.1 AHI1 ZNF737 ZNF548 SYNJ2BP LUC7L2 NHLRC2 ABCA5 CHD9 POU5F2
ZBTB20 ZNF675 RC3H1 MLH3 GPATCH2L SETD2 KIAA0825 STX17 BPTF ZNF233 FAM47E ATRX TRIP11 TAB3 LPP NAIP RP11-124L9.2 MAML3 AAK1 PHACTR2 CFLAR BIRC6 ZNF235 ATXN7L1 TLK1
ABI2 SLX4IP SPICE1 ZNF418 PLEKHM3 CCDC125 ZNF254 NR2C2 ZNF292 FAM241A NPIPB4 REL NOTCH2NLA ZNF470 RGPD8 AASS CHD6 DAAM1 ZNF382 PUS7L VPS13C SECISBP2L TAS2R30 NPHP3 ZNF559-ZNF177
CCDC14 DENND11 ZMAT1 SPDYE10 LRCH3 ASH1L SPDYE5 ZNF611 HNRNPH1 SPDYE1 GRK3 SECISBP2 ZNF573 CLHC1 HELZ TIGD1 PAPPA RPL32P3 MON2 BCLAF3 DDX17 CC2D2A AMN1 EFCAB13 AGO3
SCAI ZNF480 ARHGEF38 CTD-2245F17.3 ZNF224 ERCC6L2 PFN1P2 ZNF506 ADGRV1 AC073333.1 USP45 AKAP9 RP11-9J18.1 PCBD2 CARF PBOV1 LRP6 ZSCAN30 ZC3H6 SPDYA CFAP70 RBM47 SENP5 ZNF37BP ZNF44
ZNF577 CCDC149 SBF2 TEX9 SYNRG WDR27 ZNF552 MOB1B RIF1 RP11-226E21.4 ARFGEF1 SNX13 B4GALNT2 CEP43 PRP4K CLASP2 KAT6A HLA-DQA1 RGPD5 RORA NCOR1 LRRC37A3 PARD3B ANKRD36B BMS1P1
ALG13 JMY AC024560.3 USP49 ZNF226 RGS17 UBA5 ZNF283 DMTF1 ATF7IP ZDHHC21 FSIP2 BOD1L1 TUT4 FBXL20 CHD2 BCLAF1 ZNF445 SLC60A2 AKAP11 EPC1 SLC25A27 CCDC144BP CATSPER2 ZNF264
